Organism: Gallus gallus
Source: Gene Ontology annotations
Aspect: cellular component
Evidence codes: IBA biological aspect of ancestor

Genes annotated directly (1):
- ATG2A (autophagy related 2A): is active in, IBA

GO term: phagophore
A disk-like structure that expands, rounds up into a cup-shaped structure, and eventually closes around its cargo (for example cytoplasmic components) to become an autophagosome or Cvt vesicle.
Identifier: GO:0061908
Parent terms: is a cellular anatomical structure; part of cytoplasm
